Organism: Homo sapiens
Source: Enrichr library GeDiPNet 2023
Set type: genes associated with a disease
Resource: http://gedipnet.bicnirrh.res.in/

Genes (18):
- SLC29A3 (solute carrier family 29 member 3)
- CARD14 (caspase recruitment domain family member 14)
- HLA-DRB1 (major histocompatibility complex, class II, DR beta 1)
- IRF2BP2 (interferon regulatory factor 2 binding protein 2)
- MSMO1 (methylsterol monooxygenase 1)
- HLA-B (major histocompatibility complex, class I, B)
- NFKB2 (nuclear factor kappa B subunit 2)
- AP1S3 (adaptor related protein complex 1 subunit sigma 3)
- HLA-DQB1 (major histocompatibility complex, class II, DQ beta 1)
- DSG1 (desmoglein 1)
- LIG4 (DNA ligase 4)
- CACNA1G (calcium voltage-gated channel subunit alpha1 G)
- TP63 (tumor protein p63)
- GATA3 (GATA binding protein 3)
- FOXP3 (forkhead box P3)
- IL36RN (interleukin 36 receptor antagonist)
- HLA-C (major histocompatibility complex, class I, C)
- TTC7A (tetratricopeptide repeat domain 7A)

Gene list: Psoriasiform Eczema
